mitochondrial fission (GO:0000266)
Caenorhabditis elegans, WormEnrichr library GO Biological Process GeneRIF

Set type: genes linked to the term through PubMed papers that mention both

Genes (20):
- acl-6 (Phospholipid/glycerol acyltransferase domain-containing protein;putative glycerol-3-phosphate acyltransferase, mitochondrial)
- ced-3 (Cell death protein 3 subunit p17)
- ced-9 (Apoptosis regulator ced-9)
- daf-16 (Forkhead box protein O)
- drp-1 (Dynamin-1-like protein drp-1)
- eat-3 (Dynamin-like GTPase OPA1, mitochondrial)
- egl-1 (Programmed cell death activator egl-1)
- fis-1 (FIS1-related protein fis-1)
- fis-2 (FIS1-related protein fis-2)
- grl-21 (Ground-like domain-containing protein)
- mcu-1 (Calcium uniporter protein, mitochondrial)
- misc-1 (Mitochondrial 2-oxoglutarate/malate carrier protein)
- mma-1 (Leucine-rich PPR motif-containing protein, mitochondrial)
- nhr-25 (Nuclear hormone receptor family member nhr-25)
- pck-1 (Phosphoenolpyruvate carboxykinase)
- ptr-24 (SSD domain-containing protein)
- pyk-1 (Pyruvate kinase)
- sar-1 (Small COPII coat GTPase SAR1)
- skn-1 (BZIP domain-containing protein;Protein skinhead-1)
- stl-1 (Stomatin-like protein stl-1)
